Tcf12
Mus musculus (genes given as human orthologs), Harmonizome dataset JASPAR Predicted Mouse Transcription Factor Targets 2025

transcription factor 12. The protein encoded by this gene is a member of the basic helix-loop-helix (bHLH) E-protein family that recognizes the consensus binding site (E-box) CANNTG. This encoded protein is expressed in many tissues, among them skeletal muscle, thymus, B- and T-cells, and may participate in regulating lineage-specific gene expression through the formation of heterodimers with other bHLH E-proteins. Several alternatively spliced transcript variants of this gene have been described, but the full-length nature of some of these variants has not been determined. [provided by RefSeq, Jul 2008] (NCBI Entrez Gene Database, 6938)

Link: https://ncbi.nlm.nih.gov/gene/21406
Set type: transcription factor
Association: target gene-transcription factor associations predicted using known transcription factor binding site motifs
Measurement: association by computational motif search

Genes (2500):
SYCP3, KRTAP4-3, KRTAP4-5, VN1R5, PRAMEF7, KRTAP10-11, KRTAP4-1, KRTAP5-2, ZNF34, KLK1, DEFA6, FBXW12, KRTAP5-11, KRTAP4-12, MSANTD5, LILRB5, KRTAP13-3, SPOP, GBP6, PRL, GSDMC, OR2T5, OR5P2, H2AL3, FAM9B,
PRSS2, CDC5L, APOL3, CLDN34, OAS1, LOC107987479, CWC22, ZNF429, KRTAP29-1, SERPINA3, NNT, SERPINB6, CYP3A5, SSX4B, RDH16, CD300LF, EIF1AY, UNC93A, MRGPRX1, LY6S, ZNF780A, ZNF845, SERPINB1, SEMG2, OR2AG2,
TCL1B, OR8K3, KRT33A, HAMP, ALYREF, AKR1B10, GAL3ST3, SLFN12L, AADACL4, LEFTY1, KLK15, DSG1, RTL8C, GSTM1, IFT70B, CTAG1B, ACD, DEAF1, GZMB, GSTP1, NLRP4, RNASE3, CD209, PYCR1, DDX59-AS1,
SPIN2B, OR4E1, OR5AN1, IFNL2, CDC34, C2CD4C, OR7E24, AK1, SERPINB9, SERPINA9, HAVCR1, OR4C15, TBC1D30, KRTAP3-3, OR5B3, DEFB4B, CLCNKA, TMEM80, OR8G5, GLYCTK, OR14C36, PKN1, OBP2B, ALPP, OR2H1,
IL1R2, CYP4F8, H2BC13, CD200R1, TPGS1, CBFA2T3, SLC19A1, YWHAZ, GCNT7, REG1A, SLC6A20, SNAI3, GPRIN1, MX1, MOCOS, CD55, SPNS1, CXCL3, PAPPA2, DPEP2, KRTAP16-1, SPINT2, KCNMB3, TNIP2, CHIA,
SCT, ANGPTL2, FBLIM1, LRRC55, FUT1, FGF22, TAS1R1, KLHDC7A, FAM236B, GSDMA, PTPMT1, AVPI1, PSMB11, SLC35E4, OR14A2, TUBG2, STK4, ACOT1, SECTM1, SAXO1, TBC1D8, PRRT1B, WFIKKN1, CPZ, SOWAHB,
CELA3A, SERPINA1, CIBAR2, CYP2A7, TIMM10B, CEACAM21, NLRP9, CSTB, CCL21, ZNF483, HSPA1B, CSTA, FZR1, KRTAP1-4, TPD52L2, IDI2, CDPF1, OR5H15, CRTAC1, POU3F1, NKPD1, CLEC2D, RBMY1D, ZNF233, OVOL3,
ZNF775, CADPS2, MYADML2, PABPN1L, CALHM1, FBP1, DCAF12L2, RUFY1, OR6B3, C1R, PDZD2, DEGS1, SLC25A15, ATP4A, GET3, PCNX4, WHRN, CTSD, ZGLP1, ARHGEF37, FAM111A, KCNN1, NPHS1, RNF112, DPEP3,
KCTD11, AOC1, DHRS7, SPACA4, RUVBL2, FERMT1, NALCN, CHGA, SLC22A13, OR10A3, NANOS1, NPPC, KLRC1, IFNA7, LDHD, OR2A14, DPY19L3, CCER2, MISP3, NSG2, SMIM44, TMT1A, TMEM255B, NAT8, SEC14L2,
VWA2, EHF, GABRP, ARFGEF3, ADAMTS18, POLR1D, CBY3, LCN12, NOL9, HOMER2, HCRTR1, TRIM33, CD9, LRBA, CATSPER4, PGLYRP4, FYB2, ACP7, ENO1, REG1B, ABLIM3, TM7SF2, OR7G1, OR4X2, LMBR1,
SLC23A1, AP1M2, CCDC149, RAB18, CRTC1, FA2H, FPGS, OR10H2, PVALB, RAMP2, S100A2, CYP4F2, PPP1R27, LRP5, TCP10L, PARD6B, SPATA25, KRT6C, FSCB, PARP12, ADAMTSL2, PLPP7, GREP1, GJC2, SKIL,
GNE, NUMBL, DLL3, PYCARD, KANK4, FUNDC2, SH2D3C, PTCRA, SYTL1, ZNF319, ANXA9, EYA2, MS4A6A, MRPS34, KRT79, TSC22D4, CYP4F12, LRRC14B, C4A, MPRIP, RNF185, PTH1R, ASDURF, ARHGAP44, PLA2G2F,
PPFIA4, CDK2AP1, RBM20, CPA1, CDCA8, TTC13, PLLP, BRWD1, FAM163B, TIGD3, CNKSR2, AP3M1, MRGPRE, CCL28, KRT5, ZP4, CTNS, HSPB7, LIN28A, USP32, ASAH1, GALNT18, CACNA2D4, NCKAP5, SBK1,
KCNK16, EGLN3, PGM2L1, CEBPD, ANG, SLC44A4, FAM229A, NPRL2, CHAC1, DMAP1, TNNI3, TMTC1, SCO2, ARHGEF7, SRMS, MALL, ENPP5, GPR6, SULT4A1, GNPDA1, SOCS5, HID1, KRT80, CD2AP, PNMA8B,
BUB1B-PAK6, H4C15, H2BC4, LRIF1, CALY, DYNLT1, CHRNA2, PDZRN4, TEKT5, DSC3, AKNAD1, MKRN3, RAD51D, UBQLNL, POF1B, GNG3, BPIFA3, MCF2, MCTP2, PCIF1, LRRC74A, MYCN, RASEF, INPP5J, PRELID1,
WDR20, SPINT4, TMEM221, SDC1, TSPEAR, ABCC1, LGALSL, PARD6A, RNF7, TMEM82, PLP2, OXTR, FAM184A, SLC23A3, MFAP1, EML5, MYBPC3, USF2, CXXC1, KREMEN2, TMEM25, TARP, AAK1, CALCA, SOAT2,
SOAT1, MVB12B, TMPRSS4, LPIN1, MIPEP, RHCG, DLEU7, GPX6, MT4, KMT5B, SPICP3, PNMA6F, TEX51, SLC60A2, GFY, LYPD1, TXN2, FOXRED2, MPND, CPSF4L, CGN, REEP4, CIB3, GABRG3, ZBBX,
R3HDM4, FEM1C, SLCO6A1, MISP, DLL4, TRPV3, SUSD3, PSIP1, SHTN1, PLXNB1, HSD3B1, SLC25A48, PITPNM3, CPNE2, EPS8L3, PLIN5, SLC26A4, AKAP5, NCAN, RALGPS1, MYH10, ARFIP2, PDPK1, SYT16, LMTK1,
PROZ, KCNQ1, TLE7, TBXT, PCNX2, SYSRN, ERLN, OR52N2, ABLIM2, MOB1A, ENTPD4, AHR, MTHFD2, CCL27, PPY, SLIT3, NBEAL2, NAA60, OAS3, IRF6, ZNF512B, CC2D1A, ARC, BRME1, ZNF892,
SLC22A2, SSC5D, HDAC11, SPG11, TBCC, IL17F, PGLS, KCNA5, BHMT, LRRC25, RNASEH2A, CARHSP1, PDZRN3, EME2, ERICH4, G0S2, HCAR1, NAP1L5, ESCO1, TIMP4, MST1R, POLL, HRC, TTPAL, STEAP4,
FAM110A, ZNF354B, SLC5A11, SGK3, UNC13C, CABP4, MAPRE2, SPOCK2, ZBTB12, GDF11, EXOC3L1, DPCD, PNLIPRP1, ERGIC2, DMRTB1, EIF4E1B, RAB33A, PCSK2, KRT35, HMGB3, NLE1, CYTH4, MRPS5, SIGLEC15, RBM24,
TAAR8, PEX5L, LRRC17, CHRNA1, FBXL22, OBSL1, KIAA1217, CT45A10, WWC2, ACADSB, USB1, SH2D4B, TMED3, SCN11A, NIPAL4, SCRN1, TMEM204, INHA, ZNF623, PRKD2, MAP3K10, VPS51, NRK, ELOF1, KNCN,
IL22, TUBB, ZBP1, ACSF3, ZNF2, GALK1, PKD1, KCNK4, NPPA, RABL3, ANKRD37, SLC27A3, AK8, SLC24A4, SMG9, RNF222, TNFRSF10D, ADAM20, CBR1, CAMK2N2, GATM, BTBD17, TLDC2, EXOC8, IKZF5,
DENND6A, SLC44A5, SIRAL1, ATMIN, NUDT19, NDUFV2, TPMT, ATF3, HAUS5, SLC39A8, SEPSECS, MUSK, MANSC4, DDR1, GJB3, EHHADH, SH2D6, HES3, PRODH2, NANOS3, PLIN4, BSND, BMF, PPP3R2, TSSK3,
FPR2, OR2A1, TMIE, ZBTB18, TRIM60, TRIM61, DMTF1, TNFRSF1B, PSAPL1, VAT1, DRAXIN, SPRTN, PLCB3, TCF20, TACR1, MAGI3, VDAC2, ACSL4, MOSPD1, HEYL, MYH9, VPS16, TNFRSF11B, STAT3, PSPN,
RUSF1, CCDC9B, MINDY4, DEPP1, SMIM29, GARIN2, GARIN3, MYMK, SPDYE21, FERRY3, ARTN, CFB, BHLHA15, SGSM3, SLC36A2, SLC17A6, OBSCN, WNT10A, IL25, PLA2G2A, DAGLA, LGALS12, GPC1, RFFL, SLC38A1,
SCRIB, LRRC7, TSLIG3A, TAPBPL, ITGB3, ITGA10, EPHA10, PDHX, CXADR, ALKBH7, SEC14L3, MAPK4, TRIM50, KRTCAP3, SLC29A1, CLEC4C, CDH15, BAIAP2L1, NIPAL1, NIPAL2, DVL3, EDF1, ESYT1, UBQLN3, SLC13A2,
SLA2, KCNK9, LMNA, APOD, MBOAT2, ZP2, OR3A1, ALDH1L1, KPNA7, KPNA2, MGST3, MPV17, TMEM154, TRIM23, ABHD1, WDFY4, ADGRF3, MYBPH, FITM1, STARD13, MMP9, NAPRT, EIF3D, ZBED3, SYNRG,
SLC22A5, PADI6, PPP1R3D, KCTD3, TMEM213, NLRP5, SNX11, NEFH, CLASP1, PDE8B, DBH, SNAI1, OSBPL10, MAP3K9, PROM2, LEP, EXOC4, RPP21, SPAG6, SLC22A3, ABCA2, CIZ1, DNAH3, BMP3, PSTK,
HYPK, LGI2, CCDC39, ATP8B1, TRIM42, CRIP2, TDRD5, CD151, MFSD6, SNPH, CYP1B1, DCTD, SHPK, MYOM2, CCDC85B, MED17, NFAM1, LRRC52, FAM3A, TUBB4B, TUBB4A, EPB42, LAMC2, RIMBP2, PDLIM2,
TM4SF5, CYB561D2, PCDHB4, GFRA4, CD160, DNASE1L3, EPS8L2, TMEM176B, NANOS2, ARPC1B, METRNL, A4GALT, CTRL, NAB1, NOTO, IL11RA, ARV1, SLFN11, PLVAP, PMPCB, FFAR2, DNMT3L, PLCXD1, TINF2, LTBP3,
PRRG4, NPHP4, CALCB, LRIT1, IL7, NAA30, ARHGEF39, A2M, NHSL1, SEMA3D, SLC12A6, PRR7, CLDN23, CAPN8, FAM217B, TEX261, SHPRH, CNOT10, RDH8, ASB9, TMPRSS9, SPIB, CAPN5, BCL11B, TUBGCP6,
ST6GALNAC2, GBP2, MRTFB, CRYBG1, ZNF724, MARCHF5, DNAAF11, CARMIL3, FHIP1A, LOC107985101, SIDT1, KRTAP11-1, TTC22, SHANK2, IL24, SCGB1C2, ACSBG2, AMH, RNASEH2B, GLTP, SLCO1A2, EIF1B, KLK12, TIPE1, TEKT2,
DRD5, SLAIN1, GLT1D1, HHATL, AQP6, DKK4, TRAPPC10, CERS6, IKBKG, FYCO1, ERICH5, SOWAHA, ABCG8, GNA14, LLGL2, CABP2, CCDC88B, APPL1, SLC40A1, ACAA1, CIDEA, RORC, PIP4K2C, RUFY4, ACKR4,
PSORS1C2, ZNF212, KCNH8, NDUFAF3, MAGEA10, AGPAT3, ANGEL1, UBTD1, MMP11, MMACHC, CEACAM20, NLRP3, MROH2A, KHK, AMPD3, GRM4, STAP2, SLC10A5, CYBRD1, FAM110C, SURF4, CLCN1, MRPL24, MYO1H, CHDH,
WWC1, GNG13, PRSS36, KCNIP2, RPS6KA5, TJP3, INIP, RPL3L, KIAA0319, TNFRSF8, SENP2, THRSP, VAMP2, FBXO7, HECTD2, FOLR2, ARHGAP39, BGLAP, GPIHBP1, SLC25A42, SIRPB1, TBX19, SLC25A3, FOXA3, BTC,
PRICKLE2, HEATR4, AGMAT, GPR52, SACK1G, SACK1E, RP1L1, CD7, STKLD1, ELF3, FAM187B, HLF, GJA4, TMEM144, SMOC1, MAMSTR, ZNF582, UCP2, ELAVL2, CLDN3, KIT, HMCN2, KCNG2, SLPI, GRB7,
TMEM238, NPNT, IL17RB, MTMR7, CYB561, CENPB, PGF, SLC12A8, GKN1, S100G, ATP2B4, MRPL30, SAMD11, METAP1, SMTNL1, SCAMP5, FCMR, LMNTD1, ANO9, TSTD1, TKFC, ZAR1, TNFRSF11A, BLCAP, MEAK7,
HARS1, PGGHG, BCLAF3, TENT5C, H1-7, PNMA8C, SLC61A1, SH3KBP1, ADAM12, ABLIM1, SEL1L3, UBXN11, UBL4A, KIFC2, RFNG, CEL, FAHD2A, TEX19, SEC14L5, NIT1, WDR1, SIGIRR, SCD, KIF21A, ZBED4,
CUX2, PEX11A, MMP7, MMP1, FSTL4, FSTL3, PPL, TK2, HTR4, IL17B, GALNT3, TFCP2L1, DSCAM, DNAAF3, TMC2, AIRE, PFDN2, ARRDC1, TNS3, RGL3, MTERF4, DCDC2, MYBPC2, TNK1, ICA1,
POLR2J3, ADIG, WDR93, TAF10, ABO, KHDC1L, OCLN, TSPAN1, LMNTD2, SEMA4D, MGAT4A, HRNR, APH1B, MEGF11, CENATAC, RFLNA, PLPPR3, TEKTIP1, CFAP91, IQANK1, RAPGEF3, OR5D14, DCAF5, SYNC, KRTAP24-1,
ARL6IP5, FOXP3, CDC25B, OR4C45, ENG, NR4A3, SLC10A4, GYS2, ATP1A2, NCCRP1, KCNE3, TMEM214, FGFR3, LFNG, NT5C2, PLXNB3, ASB18, RNF166, BICC1, TMTC4, RSPH6A, ADAMTS4, AGTR1, RAET1E, IFIT3,
KCNG4, TBX4, GPR135, EDARADD, PRPSAP1, SLF2, NDEL1, FAM151A, TESC, KRT32, KRT34, CALCOCO1, LYPD8, CD27, SOS1, LHX4, NCOA1, ERH, UBXN10, NRCAM, PTHLH, AMT, ZC3H12D, LY96, SAMD7,
FAM135B, SIAH2, P2RX6, LOC102724652, KISS1, SNED1, CUZD1, APBB2, ALDH3B2, ARPC5L, CDH12, YRDC, PINK1, SLC6A17, SPO11, METRN, MTFR1, ANKRD66, TADA2B, LAPTM4B, NAALADL1, HDAC9, CTNNA2, SMAD3, DPT,
CUEDC1, GAB2, MATN1, SPAG11A, KCNC2, CEACAM16, PIP4K2A, AIDA, KANK2, ABHD3, AK3, UFM1, MGAT5B, ARMCX1, FUT4, GLT6D1, CLPSL2, CLCA2, FAM114A2, PPP1R3F, MMEL1, PYGM, PPP1R12B, NATD1, GNB3,
CRELD1, RPUSD4, P3H2, DBNDD1, CIRBP, MNX1, TET3, RASGRF2, SNAI2, VKORC1, ELMOD2, CD180, MIXL1, TXNDC16, NPS, CENPE, BSPRY, NWD1, RXRA, ATG4A, EVI5, KLHDC8B, KIAA2012, SPNS2, SHISA2,
TPM2, BUB1B, PPWD1, B3GALT4, SARDH, MFAP3, DIRAS1, NPY5R, ASB10, MRM1, NOL6, RPLP1, NPSR1, PTGES3L, WT1, CCL8, PTAFR, TRPC4, KRT24, ABHD16B, TNNT2, TM4SF1, FILIP1L, TNNI1, PDIA2,
CCRL2, NXPH3, GCDH, EGFL7, SPSB4, ACTG2, GLYR1, DNER, COLEC11, ADAMTS2, NEXN, SCAND1, KHDRBS1, LHCGR, KLHL34, FAM3D, E2F1, TMEM98, IFT27, EIF4A3, CACNA1G, TELO2, ERVFRD-1, ISOC2, GCAT,
BBS4, OST4, CATSPER1, TMEM200A, IL5, PLEKHA1, SLAMF9, LZTS1, CREB3L3, POLD1, GTSF1, MUC3B, HNF1A, F8, GPR37L1, HSP90AA1, DOK5, SFT2D3, TRIM39, OR52R1, SLC2A7, STX11, GOT2, STMN4, OTUD3,
CXCL13, CNNM2, LTB4R2, TUBGCP5, YPEL5, FAM13C, TMOD3, DIPK1B, SMIM40, HJV, NHERF4, SLC60A1, GALNTL6, PDK2, ALPL, DDIT4, FCER1A, TRIML1, FOXN1, LIF, PDE11A, SORBS2, KIDINS220, TRNP1, ADAM18,
MKRN2OS, KRTAP26-1, ABI1, OPTN, ACACB, BPNT1, NPEPL1, GPR146, NAT9, ZNF655, GPHRA, ACTR3B, CHMP6, MYLK3, TRIM7, SSX2IP, CDH23, FAT1, GAMT, BCL2L12, LHX2, SLC38A8, FUOM, FANCI, CTSH,
CTSZ, GNS, POGK, NACA, USP19, IFFO2, XIRP1, FOXP4, DMRT1, LRRC9, WNK3, PLD6, FGF1, EPHA6, MLXIPL, SLC4A3, ITGB5, GOLGB1, GADD45G, CTXN3, SLCO2B1, PRR33, BEAN1, MAPT, SUPT4H1,
CHRNA4, XBP1, MDGA1, MAD2L2, EGR4, EPCAM, MRPL14, EMILIN3, ALS2CL, CER1, PPP1R14B, CCDC186, LMOD1, C2CD4D, MIEN1, ENTPD1, KIF3B, SNX32, PROSER2, ERCC1, OR4A16, KCNF1, CTBP1, SH3BGRL, SERINC5,
RPS6KB1, CALHM3, HOOK2, JAK3, SCFD2, EVA1A, FAM50A, KLHL1, TCTN3, LHFPL3, STK10, KCNMA1, PRKCSH, RAD51AP1, CST8, AMIGO1, MAP3K12, CRNN, STXBP5L, RGS11, PLAT, GRINA, RRP7A, KCNK6, GAL3ST1,
UBE2D1, CABP1, MRPL40, ESAM, GOLT1A, ZKSCAN4, TSPAN32, ANGEL2, CALML3, TRIM26, ZNF385C, ABHD6, FZD9, PTGDS, GDPD1, SLC24A5, DISC1, TIMP2, PAQR6, PELO, CHRM3, NUF2, FGF16, AKTIP, CLCA4,
PARP4, PRAP1, ARL6IP4, SEC31B, SYTL4, PLEKHH2, MSLN, MFNG, AGBL1, CCNO, TTC38, TUBD1, OR10G3, GRIK3, NFXL1, GPRC5C, TSC1, ALG12, DNAH9, GPR179, RARRES2, DCAF15, HMMR, LPO, GDAP1L1,
NLRP6, LOXL1, SELENBP1, SLC25A24, MKS1, MAP4K5, MS4A10, EPSTI1, NFRKB, ZC2HC1B, ADAMTS16, SMARCB1, RHOC, RHOD, OGFOD2, NPR2, LTBR, MAP3K4, SGCA, IQCB1, NDUFB6, RBM38, SLC10A6, DCLRE1A, DNHD1,
IL18R1, ABCA5, ITIH3, IKZF1, PRPS2, RPEL1, ASS1, ATP2A1, THSD1, TMC8, LGALS3, ADH6, TAS2R10, CYP26A1, GNPNAT1, VSX1, ZFYVE28, ERC2, MMP28, B3GNT5, KRT78, PTK6, SPEG, TREML4, PNOC,
ZC3H7A, CAAP1, NECAP2, CX3CR1, DDOST, MON2, MROH6, CELA1, UMODL1, SERPINF2, RAB23, ARRDC5, TDRD6, WDR54, HCST, BHLHE40, WRNIP1, CA9, TNFAIP3, TRAM1, CCDC85A, SFXN3, C1GALT1C1, SSTR5, ATP1B2,
GDNF, EPHX3, SLC15A4, FN3K, DCUN1D2, REPS2, CORT, FREM2, PDZD7, OR10A2, UST, IQCK, RRAD, TCF7L2, UNC13D, SOX10, HGD, PRSS48, AIG1, PGAM2, PCYOX1, SLC16A12, ANKRD23, ENTHD1, NSMAF,
RXFP4, SLC26A6, SCG5, FAM167A, POLA2, ZBTB2, CARD10, RENBP, ARID3B, NECAB2, ZNF740, MIER3, ENPP4, LDHB, ZMAT1, SRR, PIGO, PIGQ, CRYM, SLC22A17, ERBB4, NDUFS4, ACTRT1, DNMT3B, PRKAG3,
TM6SF2, IL1RAPL2, PCDHA4, PEX5, SLC16A5, RRAGD, CFAP99, COX6B2, TRIM63, DIS3L2, CLDN8, CUL1, ARHGAP8, FXYD6-FXYD2, TOR3A, ZNF575, RABEP1, IL3, NHLRC2, CYP11A1, IAPP, CGNL1, SLAMF1, C1QL3, C1QTNF1,
FAM186A, RNF25, TACR3, PIK3CB, SH2B2, TSPO2, ALKBH5, RBM47, KRTAP15-1, SOCS1, EOGT, GPR139, THSD7B, LGSN, TOX4, LTB, LTA, PCCB, MRC2, MYB, METAP2, ADORA2B, SH3BP5, FASTKD1, ARMCX5-GPRASP2,
RASD1, XKR7, DOK3, SYNPR, KIF5B, ACSL1, IQCF1, ANO1, RGMB, GSG1L, PKD2L1, STK39, AHCYL1, RCAN3, AVPR1B, CLEC10A, BGN, PHF24, NECTIN4, MINDY1, FAM241B, SELENOO, NIBAN3, CAVIN1, MINDY2,
MTARC1, PRAG1, GRAMD2A, SEPTIN11, RIPOR3, PALM2AKAP2, SPATA46, SLC49A3, ERFE, TERB1, INSYN2B, ARMH2, NPY4R2, TMT1B, OPN1MW3, CFAP144, SLC35H1, SLC9D1, NLRP14, AAGAB, GSDMD, MZB1, PECR, RIIAD1, SLC18A2,
SLC17A9, SMPD1, LRRN4, DENND2D, PCSK6, PPP1R13B, HLA-DMB, SPRYD3, RIN3, HGSNAT, PDXK, EFCAB13, NKX6-3, RIMKLA, PCID2, PBLD, SMU1, GPC2, CALR, DHX40, NFYC, RGS7, CDK2AP2, MRPS2, GNMT,
TYMS, PRTN3, TMEM169, FERMT3, CHCHD3, SPHKAP, STRA6, CCL4L2, ROCK1, AQP11, COL9A2, TH, BBOX1, ABCB9, MKNK2, PEF1, TRAPPC1, GALNS, DALRD3, DENND1B, SLC45A1, RNF225, AKR1B1, DNTT, VWA7,
KCNT2, NEDD9, OSCAR, RABAC1, TMBIM6, DIAPH1, COX6A2, RNASET2, KRTCAP2, POU6F1, AFAP1L2, AAR2, FAM20A, SERINC2, CAMTA2, NPFFR2, OAZ3, SEBOX, BPIFB1, RIMS4, ITM2B, KLHL41, HDGFL1, NUP210, DUOX1,
LEPROT, SMIM24, DCLK3, GET4, GCH1, MXI1, S100Z, RETNLB, S100A14, SYNE2, HSD17B14, PLBD1, GP2, EXTL1, PRDM4, ZFAND2B, SLC14A1, TUBA8, RGS17, IGFBP5, SOWAHD, DNAJB14, PLSCR1, CNTROB, ENDOG,
SSUH2, MRPL47, MRPL46, FHAD1, EID2B, JMJD8, HS3ST5, PHOSPHO2, ZP3, CPM, GABRQ, KRT16, KRT15, MIA3, CMTM5, TMEM150B, MUC5AC, PBXIP1, ZKSCAN2, PDCD1, TMEM52, PISD, CD177, MYLIP, USHBP1,
RAPGEF4, SPECC1, SLC7A8, AMER2, IPO8, IPO4, CMPK2, GREB1L, POTEA, CERCAM, TRAPPC2L, SMOX, RNF224, GPBAR1, KCNJ12, KCNJ11, DAZAP2, COMTD1, ADM2, CACNA2D3, NCAM2, REEP2, ANKRD2, DGAT2, OR51Q1,
PRIMA1, LRRC38, THEM6, TGM2, DIDO1, ATP6V1C2, GUCA2B, PGPEP1L, ANGPTL7, KCNK18, DNAH6, PARD3B, CDCP1, HRAS, WNT5B, MYOZ3, UROD, LMCD1, ZNF641, CRELD2, KIF17, WDR24, SLC25A29, PSAT1, NPC1L1,
MANBA, TDRP, PSD2, ADAMTS17, GALP, ALDH1A1, HIGD1C, NR2F6, SOST, CACUL1, SUGP2, MARVELD2, PRSS22, LCK, FLOT2, ANK3, RAMP1, MIF4GD, NDUFB1, SH3GL2, ITPRIPL1, LYPLA2, ZNF263, MYL7, AIPL1,
WIZ, ZNF879, SP2, ASGR2, CLCN3, LGALS4, ZFAND6, MTURN, ACOT12, RRP1B, ZFYVE26, BHMT2, TCAIM, KRT77, LBX1, TMEM125, FOXJ3, LONRF1, NUDT17, OC90, PDZK1, PCGF3, ZBTB34, ERLIN1, PKN2,
PARP10, KCNIP4, TMEM72, ABHD14A, RPL38, PTGER3, INS, SFTPB, ZNF791, TRPV5, BRINP2, ARHGEF19, OR2W3, TGFBI, PLEKHB2, PNCK, SSTR4, MORN3, SNX8, SLC30A6, OLFM2, ARMC6, DRAP1, CEP295NL, CD300C,
SLC16A7, ARHGAP32, CACNA1D, DSG2, KCNJ5, GPR137C, CCBE1, LARS2, EDEM2, EPC2, CCDC61, CCDC69, SH2D5, SLC25A47, PDZD4, ATP8A1, PDZD11, ZBTB43, PDRG1, HYAL2, PNMA3, SOX15, HES5, TIRAP, LMAN2L,
DCBLD1, TINAGL1, LNX1, UGT1A7, CD163, NRTN, ADRB2, TEX13B, ISM1, LYPD6B, DMGDH, ARPC1A, PTGES, BTN1A1, DDB1, COBL, MRPL41, TRH, SLC26A1, LRRC8E, LRRC8B, JAG2, CHRNE, SLC5A8, CUL4A,
SLC6A4, MED22, FGF20, AGTRAP, MVD, SELPLG, ARAP2, CD5, PLEKHG5, HMGCLL1, GGCT, TMEM147, SRY, SAP18, HDHD3, RNF152, PMPCA, CES2, TBX21, FRMD5, ATP9A, CPNE1, DNMT3A, SNRPC, RGS9BP,
HINT1, OR10AD1, MIER2, CAPN12, THUMPD1, THUMPD3, OAS2, ACHE, IFT22, GIGYF1, CRAT, FOSL1, FAM124B, FAR2, GKAP1, CALCR, CBLN4, CBLN1, UBLCP1, SCYL3, SGSM1, DTX4, NHLRC1, UBXN8, TMEM38B,
BARHL1, SEMA3B, DESI2, PLEKHD1, NELFCD, CLSTN3, PSMC3IP, CELA2A, SYCE1L, MRPL34, CASKIN2, GDF5, LTF, CNTN5, CNGA4, TMEM170A, KL, ARL14EPL, TAF11, DTD1, TAMM41, BHLHE41, OR52E6, MYL10, ARMC3,
RANGRF, PPP2R2C, TTR, SFT2D2, SHROOM2, TEDDM1, RPS7, ANO8, ANO5, SLC1A7, DPP6, HS1BP3, UBXN2A, CNNM3, GPR35, CC2D1B, CLDN15, ST6GALNAC5, TGIF2, MT3, TMOD4, GIPC2, BTBD3, SLC7A14, MCRIP2,
JPT2, NIBAN2, TLE5, PAXX, PATJ, CARD19, MYORG, MIGA2, ENTR1, SHFL, RTL6, MIGA1, FAM240B, LOC112694756, SELENOP, TMEM35A, ENTREP1, GATD3, YJU2B, CFAP210, TMEM35B, CATSPERE, ODAD2, ITPRID1, DNAAF6,
NICOL1, AGA-DT, ZNF475, TEX50, CHLSN, OR56B2, CIROZ, KRABD3, QTMAN, FAM90A19, CAMKK2, LRRC26, BEX4, BEX2, SBSPON, PLA2G6, WNT10B, TNNT1, WWOX, SRCIN1, RNGTT, ADAP1, RAPGEF6, APEH, MYH7B,
WWP2, SCNN1B, KBTBD8, TRAPPC9, GPS1, ZEB1, MRPL13, MRPL16, SCARF1, AP2B1, ZDHHC23, RANGAP1, CCL11, PRR23B, FCHO1, CCDC24, BECN1, TREH, NIPAL3, HMGCS2, TAC4, HPN, RPL3, RNASE12, ZSCAN10,
WDR41, PCYT2, F12, CYP1A1, TBC1D14, ADORA1, PAWR, SYNE4, PSMD8, CMC4, CEBPB, LCE5A, ATP2C1, DKKL1, RGS14, GHDC, ERICH3, VIL1, MAU2, RND1, PODXL2, EBF4, TMEM74B, AS3MT, LMTK2,
MFSD6L, CMTM8, PTPN3, FNIP2, RPRM, AGR3, TRIM27, IHH, HEMGN, BAG3, MAPK13, PARL, AP1S3, JUP, PABPC1L, DLG1, MYCL, TMEM45B, CELSR2, PSMA7, ANXA7, PFAS, PXDN, IL17C, DEFB129,
SLC25A23, MAP4K2, SPINT1, AMIGO3, TRAF4, SPDEF, SUGP1, MARVELD3, SERHL2, CENPT, GPA33, CHRNA10, SURF1, SURF2, CORO2A, SP8, AFTPH, RASSF6, TTC5, GRPEL2, YJEFN3, KRT71, HEPHL1, ADAT3, DPPA3,
DPPA5, TRIM46, MCOLN3, CRIPT, SLC28A3, EVL, RAB25, LCN10, TJP2, LY6G6F, SLC39A5, UBE2V1, LDLRAP1, WNK2, TOB1, BCL7B, SIGLEC1, KCNJ4, SCAPER, FOXI1, DUSP14, SGPP2, TPD52, LAMC1, MDH2,
SMARCD3, ACVR1C, ZDHHC8, ZNF467, ZNF664, UGT1A3, TXNDC8, SLC46A2, KNG1, SERP1, WDR82, CHRND, SPOCK1, ZNF746, MAL2, ABCC5, GOLGA4, PLEKHG6, MCF2L, PIGF, CLTB, E2F5, IL36G, SYNJ2, MTNR1B,
PCDHB11, REXO2, EDAR, LRP10, POLR2C, DSCAML1, MTMR9, FARP1, TEK, CCDC92, ADGRG1, MYH11, ZNF23, APOBEC4, SLC9A4, ARHGEF38, C1QL4, DUS2, RASAL1, PIWIL1, PSME2, SORL1, PPP1R16A, STPG1, COPA,
WNT9B, TMEM114, CCDC88C, LAMA5, SMTNL2, LY6E, TMPRSS2, HIP1R, FOXN4, SEMA4F, PNLIPRP2, RIPK4, ST6GALNAC1, BTBD2, BICDL2, ATP5F1E, SEPTIN9, TMEM276, ZFTRAF1, CCDC196, ACP4, ALKAL2, LIAT1, SLC67A1, SAXO3,
LMBR1L, MACROD1, TMEM255A, FBXO17, NKAIN3, NKAIN1, PPCDC, ZCCHC24, KRT36, TFAP4, SLC25A32, SIPA1, IDI1, EPOR, TPPP3, PIDD1, HNRNPL, ABCB6, SPEF1, HERC6, COPS6, FDFT1, ZCCHC12, MRI1, PCDH10,
PLEKHN1, MUC16, CLEC4M, PRAF2, SPATA3, EEA1, OR2AK2, KLHL40, RNASE13, MCAT, RARB, NUDT16, AAMDC, OR8B12, EFCAB8, DHRS4L2, KCNA6, SRRM3, SRRM2, EFHC2, FNDC8, EBF2, TMEM109, TMEM101, TFAP2C,
SLC25A52, CLK3, CNBD2, ZMYND10, OR4B1, NAV2, PDCD4, IER5L, TULP2, ACKR1, CMPK1, SLITRK6, OR56B1, REEP5, PRKAR1A, SLC34A3, TGM5, DCAF13, MYOZ1, SNX12, NXN, XPO4, PITX3, KAT2A, SEC16B,
ADAMTS12, VASH2, DZIP1, ST8SIA2, FGF7, SLC2A10, ARHGEF28, SPTSSB, MPP2, ITGB1BP2, CPLX1, CLEC14A, DR1, ADH7, KRT76, S100A8, ZNF692, COPZ1, DRG2, SMIM5, TMEM216, LRRC10B, RPL35, BIRC5, GPR20,
GPR21, DOCK6, MED14, CACNA1E, FREM1, ZNF469, IDH2, FBXL2, RFESD, RNF212, SIX5, XPNPEP2, ZNF580, ANGPT4, PITPNM1, ATP13A3, CCIN, GGT5, PTPRM, PANX1, TRIM62, GUSB, THPO, AMHR2, TMEM233,
CTU2, S1PR3, SCIMP, PRRT4, RASAL3, STK25, GSN, THSD7A, TNPO1, PCMTD1, VPS33B, STAC3, PICALM, DYNLRB2, KAT6A, CMKLR1, RDH5, PES1, TMIGD1, MYH3, CAPN3, NTS, SAPCD1, TGIF1, FAM13A,
SGO2, TEPSIN, LHFPL6, CCN6, LARGE1, NDUFAF8, SHOC1, CALHM4, TMEM278, BCL2A1, ADSL, AZIN1, ALDH3A1, ACOT11, B4GALNT2, AGAP3, AMN, APOBEC2, ANTXR2, ASTL, AUP1, ACTC1, ACOX3, APBA1, ARL14,
ANKRD33, BMP2K, AHCY, ACAD10, ADGRF1, BIN2, ATP6V0D2, ACAN, AMDHD2, ADAM22, BOD1L2, APOA5, AREG, ADAMTS13, ABRACL, BTBD19, ANKRD46, ATOH8, BFSP2, B3GNT4, ARRDC2, ANKS6, ANKRD12, BCL7C, ADAM33,
ALS2, ATXN7L2, ADO, AKAP10, ATP6V1D, ATP6V1A, ANGPT2, ACOT9, ACOT4, BICD2, ANKIB1, C1QTNF5, ARMC8, ADRB3, ATRIP, ACER1, ADGRG6, AHCYL2, AANAT, ARVCF, BANP, BORCS5, B3GLCT, AFG1L, AJM1
